Organism: Homo sapiens
Source: miEAA, NPInter precursor

microRNAs (4):
- hsa-mir-181c
- hsa-mir-222
- hsa-mir-181d
- hsa-mir-30c-1

microRNA set: PPP2R2A
